Disease: microcephaly 6, primary, autosomal recessive
Species: Homo sapiens
Database: GenCC gene-disease validity submissions
Identifier: MONDO:0012029

Genes (1):
- CPAP (centrosome assembly and centriole elongation protein): strong (autosomal recessive, Labcorp Genetics (formerly Invitae)) PMID:15793586 PMID:16900296; definitive (autosomal recessive, G2P) PMID:12843329 PMID:15793586
